# hsa-miR-4444

Organism: Homo sapiens
Source: Enrichr library TargetScan microRNA 2017
Set type: predicted targets of a microRNA
Resource: http://www.targetscan.org/

Genes (393):
ABCC5, ABCC9, ABCE1, ABCG8, ABI2, ACAD11, ACVR2B, ADCY2, ADD1, ADD2, ADRB1, AGRP, AGTR1, AKT3, ALDH2, ALG1, ALG13, ALKBH4, ANKRD27, ANKRD33B, ANKRD34B, ANKRD55, ANXA9, AP1S3, AP2B1,
APBA1, APBB2, APOL6, APPL1, AQP4, ARHGAP11A, ARHGAP26, ARID5B, ARL14EP, ARL3, ARL6IP1, ARRDC3, B4GALT6, BCAT1, BCL9, BCLAF3, BTBD19, BTBD7, BTLA, C17orf100, C6orf58, CACNG8, CADM1, CASKIN1, CBX8,
CCDC122, CCDC144A, CCNY, CCSER1, CDC50B, CDV3, CHL1, CHMP7, CHRNB1, CLYBL, CNTN2, COL6A3, COMT, COQ8B, CPSF2, CRAMP1, CREBBP, CRLS1, CSNK2A1, CTSL, CTSV, CUX1, CYBRD1, DBT, DCBLD2,
DCHS2, DHCR7, DHX8, DIRAS2, DLG2, DLGAP1, DLGAP2, DNAJA2, DNAJB6, DNAJC6, DRC8, DRP2, DSCC1, DTNA, DYRK1A, E2F1, EBF1, EEIG2, EFHD2, ELAC2, ELOA, EMC1, ENC1, ENDOD1, ENPP4,
EPB41L1, EPHA7, ESRP2, ETF1, F5, FAM76B, FBXO10, FBXO41, FEN1, FOXN2, GABRB2, GABRR1, GALM, GALNT6, GALNTL6, GAS1, GCNT1, GID4, GIMAP8, GLOD4, GMIP, GNA12, GP1BB, GPCPD1, GPD1,
GPR158, GREM1, GRHL1, GRIA4, GRIPAP1, GRM1, GSC, GSE1, GSTZ1, GYG2, H2AZ2, H2BC21, HDAC4, HDLBP, HEMK1, HES5, HHLA2, HIC1, HIPK2, HMGCS1, HMHB1, HMX1, HNMT, HNRNPA1, HNRNPA1L2,
HOXB6, HSPA5, IFITM10, IKBKB, IL18R1, IL36B, IL6ST, IMP3, ING5, INPP5B, INSL3, IRF2BPL, ITGB8, IYD, KCNA1, KCNAB1, KCNH2, KCNMA1, KCNN3, KDM5A, KIAA1549, KIF1C, KLHL28, KLK10, L1TD1,
LDHB, LIMA1, LIMK2, LIMS1, LINC02860, LINC03122, LMF1, LMNB2, LONRF2, LPP, LRATD1, LRP2BP, LRRTM2, LUC7L3, MAML3, MDFIC, MEIS2, MEP1B, METTL15, METTL16, MFF, MGST2, MMAA, MOB3B, MON1B,
MPZL1, MRC2, MRPL15, MRPL22, MRPL42, MRPL49, MS4A7, MTSS1, MTURN, MTX3, MYO1C, NAGS, NCALD, NDUFA10, NFKB1, NLRC4, NLRC5, NLRP4, NRM, NRROS, NRTN, NUDT16, NUFIP2, OLIG1, OLIG3,
OSBPL11, OSBPL2, OTUD4, OTUD7B, OTULIN, PACSIN1, PAQR5, PAX2, PAX7, PBX1, PCBD2, PCDH20, PCLO, PDE6A, PDGFA, PDGFRA, PEAK1, PEG10, PHC3, PHF21B, PHKA1, PIK3R4, PITPNM2, PKHD1, PLEKHG2,
PODXL, POLR2J, PPFIBP1, PPIG, PRDM16, PRDM9, PRELP, PRPSAP1, PRR14L, PRTG, PSG4, PTAR1, PTGER3, QKI, RASL10B, RASSF9, RBBP4, RBM33, RCHY1, REEP5, RELCH, RFLNA, RLBP1, RNF149, RNF185,
RNF215, RNF40, RNF41, RORA, RPRD1B, RPS6KB1, SAMHD1, SAMTOR, SECTM1, SELENOV, SEPTIN6, SERAC1, SERINC5, SETBP1, SETD7, SEZ6L, SGSM1, SH2D5, SHANK2, SIRT1, SLC12A3, SLC15A1, SLC18B1, SLC1A7, SLC30A7,
SLC34A2, SLC38A12, SLC9A9, SMOC1, SNAI2, SNX20, SNX33, SOBP, SOCS4, SOX13, SOX21, SP8, SPOCK1, SPRY4, SRPK1, SRRM3, SRSF12, STAU2, STC2, STIL, STK39, STK4, STXBP4, STXBP5, SUMO3,
SUSD4, SV2B, SYNDIG1, TAFA5, TANC2, TCFL5, TCP10L, TENT4A, TFAP2B, THRB, TIMM22, TLCD5, TLX2, TMCC3, TMEM170B, TMEM184A, TMEM229A, TNFSF15, TNKS, TNPO2, TNS1, TRAK1, TRAPPC3, TREM1, TRIM13,
TRIM54, TSPEAR, TVP23C, TYW3, UBE2L6, UBE2V2, UBE2Z, UBE3C, UBFD1, UHMK1, UNC5CL, USP36, VAV2, VCF1, VPS26A, VPS39, XPO1, XRN2, YPEL2, YTHDC1, YWHAB, ZBTB26, ZBTB39, ZBTB46, ZC2HC1A,
ZC4H2, ZCCHC14, ZDHHC17, ZDHHC2, ZFP36L2, ZFX, ZNF230, ZNF492, ZNF529, ZNF585B, ZNF614, ZNF621, ZNF623, ZNF655, ZNF704, ZNF764, ZNF780B, ZNRF3
